Organism: Mus musculus
Source: Rat Genome Database disease ontology annotations
Evidence codes: IMP mutant phenotype

Genes annotated directly (1):
- Nfkb1 (nuclear factor of kappa light polypeptide gene enhancer in B cells 1, p105): severity, IMP PMID:20156658

Disease: Cerebral Toxoplasmosis
Infections of the BRAIN caused by the protozoan TOXOPLASMA gondii that primarily arise in individuals with IMMUNOLOGIC DEFICIENCY SYNDROMES (see also AIDS-RELATED OPPORTUNISTIC INFECTIONS). The infection may involve the brain diffusely or form discrete abscesses. Clinical manifestations include SEIZURES, altered mentation, headache, focal neurologic deficits, and INTRACRANIAL HYPERTENSION. (From Joynt, Clinical Neurology, 1998, Ch27, pp41-3)
Identifier: DOID:9001479
Synonyms: Central Nervous System Toxoplasmosis; Cerebral Toxoplasmoses; Intracranial Toxoplasmosis; Neurotoxoplasmosis
Parent terms: is a Central Nervous System Protozoal Infections; is a Brain Abscess; is a toxoplasmosis
